succinyl-CoA catabolic process
Bos taurus, Gene Ontology annotations

The chemical reactions and pathways resulting in the breakdown of succinyl-CoA.

Identifier: GO:1901289
Synonyms: succinyl-CoA breakdown; succinyl-CoA catabolism; succinyl-CoA degradation
Parent terms: is a succinyl-CoA metabolic process; is a sulfur compound catabolic process; is a purine-containing compound catabolic process; is a nucleoside phosphate catabolic process
Aspect: biological process
Evidence codes: IEA electronic annotation

Genes annotated directly (2):
- A0AAA9T4D8: involved in, IEA
- NUDT19 (nudix hydrolase 19): involved in, IEA
